GO term: chloride channel activity
Species: Dictyostelium discoideum
Database: Gene Ontology annotations
Description: Enables the energy-independent facilitated diffusion of a chloride ion through a transmembrane aqueous pore or channel.
Identifier: GO:0005254
Parent terms: is a monoatomic anion channel activity; is a chloride transmembrane transporter activity
Child terms with annotated genes: intracellularly calcium-gated chloride channel activity (1); voltage-gated chloride channel activity (2); volume-sensitive chloride channel activity (1)
Aspect: molecular function
Evidence codes: IBA biological aspect of ancestor

Genes annotated directly: enables, IBA (4):
- clcA (CLC 6/7 family protein)
- clcB (CLC 6/7 family protein)
- clcC (CLC 6/7 family protein)
- clcD (CLC 6/7 family protein)

Further genes annotated to more specific terms (3):
DDB_G0290313, clcF, clcE
